microRNA set: BLOC1S5
Species: Homo sapiens
Database: miEAA, NPInter precursor

microRNAs (2):
hsa-mir-148a, hsa-mir-148b
